Set: Deficiency of humoral immunity
Species: Homo sapiens
Database: Enrichr library PheWeb 2019
Set type: genes mapped to variants associated with a trait
Resource: http://pheweb.sph.umich.edu/

Genes (11):
ATP8A1, COXFA4, GATA2, IRX4, LINC02914, NADK2, PRKCE, SLC30A8, SNAP25, TAFA1, TMEM229A
